Baralle-Macken Syndrome
Homo sapiens, Rat Genome Database disease ontology annotations

Identifier: DOID:9005123
Synonyms: BARMACS; neurodevelopmental disorder with cataracts and variable microcephaly
Parent terms: is a microcephaly; is a syndrome; is a cataract; is a Neurodevelopmental Disorders
Evidence codes: IAGP association of genotype and phenotype

Genes annotated directly (1):
- COPB1 (coat protein complex I subunit beta 1): IAGP from ClinVar; IAGP from OMIM; IAGP from ClinVar PMID:25741868
